Compound: PD181663
Species: Homo sapiens
Database: Probes & Drugs

Targets (5):
- CA1 (carbonic anhydrase 1): biochemical pActivity 7.12
- CA5A (carbonic anhydrase 5A): biochemical pActivity 8.17
- CA2 (carbonic anhydrase 2): biochemical pActivity 7.16
- CA5B (carbonic anhydrase 5B): biochemical pActivity 8.17
- CA7 (carbonic anhydrase 7): biochemical pActivity 8.11
